transcription preinitiation complex
Drosophila melanogaster, Gene Ontology annotations

A protein-DNA complex composed of proteins binding promoter DNA to form the transcriptional preinitiation complex (PIC), the formation of which is a prerequisite for transcription.

Identifier: GO:0097550
Synonyms: DNA-templated transcriptional preinitiation complex; transcriptional pre-initiation complex; transcriptional preinitiation complex
Parent terms: is a protein-DNA complex
Aspect: cellular component
Evidence codes: IBA biological aspect of ancestor; IEA electronic annotation

Genes annotated directly (4):
- CG15160 (uncharacterized protein): part of, IEA
- Brf (Brf RNA polymerase III subunit): part of, IBA
- TfIIB (Transcription factor IIB): part of, IBA
- hay (haywire): part of, IBA
